Organism: Homo sapiens
Source: Enrichr library PheWeb 2019
Set type: genes mapped to variants associated with a trait
Resource: http://pheweb.sph.umich.edu/

Genes (13):
AUTS2 RBMS3 BAMBI TMC8 MAMSTR GCH1 UPP2 ETNK1 MBNL2 VRK2 CCZ1B FBXO34 ERBIN

Gene set: Cancer of bone and connective tissue
